Organism: Macaca mulatta
Source: Gene Ontology annotations
Aspect: biological process
Evidence codes: IEA electronic annotation

Genes annotated directly: involved in, IEA (7):
- CAV3 (caveolin 3)
- CTNNB1 (catenin beta 1)
- EGF (epidermal growth factor)
- FCRL3 (Fc receptor like 3)
- HOMER1 (homer scaffold protein 1)
- PKD2 (polycystin 2, transient receptor potential cation channel)
- WNK3 (WNK lysine deficient protein kinase 3)

Further genes annotated to more specific terms (13):
CXCL12, FYN, GCG, GRM6, KCNN4, LGALS3, MS4A1, PDGFB, PDGFRB, PRNP, SLC30A1, SPINLW1, TRPV2

GO term: regulation of calcium ion import
Any process that modulates the rate, frequency, or extent of the directed movement of calcium ions into a cell or organelle.
Identifier: GO:0090279
Parent terms: is a regulation of calcium ion transport
Regulates: regulates calcium ion import
Child terms with annotated genes: positive regulation of calcium ion import (8); negative regulation of calcium ion import (2); regulation of calcium ion import across plasma membrane (5)
